GO term: 2-C-methyl-D-erythritol 4-phosphate cytidylyltransferase activity
Species: Pseudomonas aeruginosa PAO1
Database: Gene Ontology annotations
Description: Catalysis of the reaction: 2-C-methyl-D-erythritol 4-phosphate + CTP = 4-CDP-2-C-methyl-D-erythritol + diphosphate.
Identifier: GO:0050518
Synonyms: 4-diphosphocytidyl-2C-methyl-D-erythritol synthase activity; CTP:2-C-methyl-D-erythritol 4-phosphate cytidylyltransferase activity; MEP cytidylyltransferase activity
Parent terms: is a cytidylyltransferase activity
Aspect: molecular function
Evidence codes: IBA biological aspect of ancestor; IEA electronic annotation

Genes annotated directly (1):
- ispD: enables, IEA; IBA
